Organism: Homo sapiens
Source: Harmonizome dataset Pathway Commons Protein-Protein Interactions
Set type: interacting protein
Association: protein-protein associations from low-throughput or high-throughput protein-protein interaction data
Measurement: association by data aggregation

Genes (124):
AICDA, ALYREF, AZU1, BANF1, CMSS1, CNBP, CRMP1, CTSG, CWC22, DDX18, DIS3, DIS3L, DNAAF10, EIF4E2, ELF1, EWSR1, EXOSC1, EXOSC10, EXOSC2, EXOSC3, EXOSC4, EXOSC5, EXOSC6, EXOSC7, EXOSC9,
FHOD1, FOXN3, FTSJ3, FUS, GIGYF2, H1-10, H1-5, H4C6, HBS1L, HMGB1, HNRNPA0, HNRNPA1, HNRNPA2B1, HNRNPA3, HNRNPAB, HNRNPC, HNRNPD, HNRNPDL, HNRNPM, HNRNPU, HSPA1B, HSPA8, LIG3, LSM1, LSM7,
LYZ, MDC1, METTL22, MKRN1, MNDA, MPG, MPHOSPH6, MSH2, MTMR3, MTREX, NUCLEOLIN, PALS2, PARP1, POLG, POLR1C, POLR2E, POLR3A, POLR3B, POLR3C, POLRMT, PPAT, PRKDC, RASSF1, RBM14, RBM28,
RBMX, RFC1, RFC2, RFC3, RFC4, RNASE3, RPA1, RPA2, RPA3, RPL22, RPL24, RPL31, RPL4, RPP14, RPS10, RPS11, RPS15A, RPS24, RPS25, RPS3, RPS4X, RPS6, RPS7, RPS8, RPUSD3,
RSL1D1, SMARCAL1, SNRPB, SPI1, SRP14, SRP9, SSBP1, SUB1, TCEANC2, TFAM, TOP1, TP53, UBA52, UBC, UPF2, VHL, XRCC1, XRCC5, XRCC6, XRN1, XRN2, YBX1, ZFP36, ZNF598

Gene list: EXOSC8
exosome component 8. This gene encodes a 3'-5' exoribonuclease that specifically interacts with mRNAs containing AU-rich elements. The encoded protein is part of the exosome complex that is important for the degradation of numerous RNA species. A pseudogene of this gene is found on chromosome 6. [provided by RefSeq, Mar 2009] (NCBI Entrez Gene Database, 11340)
Link: http://www.ncbi.nlm.nih.gov/gene/11340
